# PLOD2

Organism: Homo sapiens
Source: Harmonizome dataset Pathway Commons Protein-Protein Interactions
Set type: interacting protein
Association: protein-protein associations from low-throughput or high-throughput protein-protein interaction data
Measurement: association by data aggregation

procollagen-lysine, 2-oxoglutarate 5-dioxygenase 2. The protein encoded by this gene is a membrane-bound homodimeric enzyme that is localized to the cisternae of the rough endoplasmic reticulum. The enzyme (cofactors iron and ascorbate) catalyzes the hydroxylation of lysyl residues in collagen-like peptides. The resultant hydroxylysyl groups are attachment sites for carbohydrates in collagen and thus are critical for the stability of intermolecular crosslinks. Some patients with Ehlers-Danlos syndrome type VIB have deficiencies in lysyl hydroxylase activity. Mutations in the coding region of this gene are associated with Bruck syndrome. Alternative splicing results in multiple transcript variants encoding different isoforms. [provided by RefSeq, Jul 2008] (NCBI Entrez Gene Database, 5352)

Genes (531):
A2M, ABCA1, ABCA9, ABCB1, ABRA, ACACA, ACACB, ACP2, ACTC1, ADAMTS20, ADGRE5, ADNP, AGK, AGPAT1, AHNAK, AHNAK2, AIFM2, AJAP1, ALPK3, ANLN, AP2B1, AP4B1, APMAP, ARFGAP1, ARG1,
ARID4B, ARID5B, ASAH1, ATG12, ATG16L1, ATG16L2, ATG3, ATG5, ATM, ATP1B3, ATP5F1C, ATP5PO, ATP6AP1, ATP6V1D, BAHCC1, BICRA, BPTF, BRD10, BRWD1, BSG, BTD, BTN2A1, BUB1, C4A, CACNA1G,
CALCOCO2, CALD1, CAND2, CAVIN3, CBFB, CCDC12, CCM2L, CD109, CD276, CD36, CD44, CDC26, CDC42EP1, CDK5RAP2, CDV3, CENPV, CEP170, CEP55, CFAP91, CFL1, CHAF1B, CIAO2B, CKAP4, CKMT1A, CLEC11A,
CLN5, CLPTM1, CLSTN1, CLU, CNOT11, CNOT4, CNTN5, COL10A1, COL11A1, COL11A2, COL12A1, COL13A1, COL14A1, COL15A1, COL16A1, COL17A1, COL18A1, COL19A1, COL1A1, COL1A2, COL20A1, COL21A1, COL22A1, COL23A1, COL24A1,
COL25A1, COL26A1, COL27A1, COL28A1, COL2A1, COL3A1, COL4A1, COL4A2, COL4A3, COL4A4, COL4A5, COL4A6, COL5A1, COL5A2, COL5A3, COL6A1, COL6A2, COL6A3, COL7A1, COL8A1, COL8A2, COL9A1, COL9A2, COL9A3, COLGALT1,
CPSF2, CROCC, CRTAP, CSDE1, CSF1, CSMD2, CTBP1, CTR9, CTSD, CYBA, CYP2U1, DACT1, DDX24, DDX47, DDX51, DENND3, DENND6B, DHX58, DIP2B, DIRAS2, DNAH8, DNAJB12, DNASE2, DNPEP, DPM1,
DPP7, DSG1, DSP, DUSP15, DYNC1LI1, DYNLL1, DYNLRB1, ECE1, EHHADH, ELFN1, EMC1, EP400, EPC1, ERBIN, ERO1A, ERP44, ETV3, ETV6, EXOSC1, EYS, FAF1, FAF2, FAM107B, FAM117B, FANCM,
FARSB, FASTKD1, FBN1, FBXO6, FERMT3, FKBP10, FKBP9, FLNA, FN1, FOLR1, FOSL2, FOXC2, FRMD6, FRMPD4, FZD10, FZR1, GAA, GABRR1, GANAB, GART, GBA1, GEMIN5, GFPT1, GLMP, GNS,
GPR158, GSK3B, GTF3C4, GUSB, H1-1, H2AC4, H2AZ1, H2BC14, H3-3A, HADHB, HCFC2, HDDC2, HEATR1, HEXA, HIRA, HK1, HNRNPA1, HNRNPC, HOXA10, HOXB5, HSD17B4, HSPA13, HSPB1, HSPH1, HYOU1,
IGF2BP2, IGF2R, IL16, IL1B, IMMT, INSM1, IPO4, ITGA3, ITGA5, ITGAL, ITGAV, ITGB1, ITGB1BP2, JUN, JUP, KALRN, KANK2, KARS1, KCNG3, KIAA0319, KIF12, KIF20B, KLF10, KMT2A, L1CAM,
LAMA5, LAMC1, LAMP1, LAMP2, LBX2, LCN12, LGALS1, LGALS3BP, LGALS7B, LIMS1, LNPEP, LOX, LRP1B, LUZP1, M6PR, MAGEB10, MAGI1, MAN2B1, MAP1A, MAP3K1, MAP3K5, MAP3K7, MAP7D1, MARCKS, MAST4,
MATN4, MAX, MCF2L2, MCM4, MCM6, MCTP2, MED12L, MFHAS1, MIB1, MIDEAS, MORF4L2, MRGBP, MRPL14, MRTFA, MTRF1, MUC3A, MUC5AC, MYC, MYO18A, MYO1D, NAIP, NARS1, NAV3, NCEH1, NCOR1,
NCOR2, NCSTN, NFIL3, NOMO1, NOMO2, NPC1, NPC1L1, NPR1, NPTX2, NRDC, NUCLEOLIN, NUP210, NUP98, NUSAP1, OBSCN, OPHN1, OS9, OTUD4, P3H1, P4HA1, P4HB, P4HTM, PACSIN2, PADI2, PALD1,
PCBP2, PCYOX1, PDCD2L, PDHA2, PDIA4, PDLIM4, PDS5B, PFDN2, PGD, PHF20, PHF6, PIGR, PIGS, PIGT, PIP5K1A, PITX2, PKM, PLA2G15, PLA2G4A, PLAA, PLEKHH1, PLOD1, PLOD3, PLXNB2, PML,
PODXL2, POFUT4, POLG, POLR3A, POP4, PPA2, PPIP5K2, PPP1R7, PPP2R3B, PPT1, PREX2, PRG4, PRKAR1B, PRMT3, PRR11, PRRC2A, PSAP, PSMA3, PSMC1, PSMD2, PTBP1, PTPN12, PUM2, QPCTL, RAB11FIP5,
RAD50, RAG1, RALGAPA1, RANBP3, RANBP6, RARA, RARB, RARG, RBFA, RBFOX2, RBM10, RBM39, RFX7, RIMS2, RNF123, RPA2, RPL24, RPL26L1, RPP30, RPRD2, RPS16, RPS2, RPS21, RPS27L, RRM1,
RRP1B, RUNX1, RUNX2, RUVBL2, SACS, SAMD9L, SAMHD1, SBNO2, SCARB1, SCARB2, SDF4, SDHA, SEC11C, SEC23A, SEL1L, SERPINA1, SERPINH1, SET, SETD3, SETX, SF1, SGO2, SGSH, SH3GLB1, SH3RF1,
SHANK2, SHE, SIAE, SIPA1L3, SKIC8, SLC25A10, SLC30A7, SLC3A2, SMARCA5, SMC6, SMTN, SMYD4, SNRPD2, SNRPF, SNX19, SPATA31H1, SQOR, SRP14, SSR1, ST6GALNAC6, STOM, STT3A, STT3B, SUCLA2, SUCLG1,
SUCLG2, SUMF1, SUN2, SUPT5H, SWAP70, SYNE1, TAF2, TBL2, TDG, TECPR1, TENM2, TERF1, TERF2, TEX2, TFRC, TMEM131L, TMPRSS11A, TMX3, TNFRSF18, TNPO1, TNR, TNS2, TPBG, TPH1, TPP1,
TPP2, TRABD2A, TRAK1, TRAP1, TREML2, TRPM1, TRRAP, TSPEAR, TUBA4A, TUBB, TUBB3, TUBB4A, TUBB6, TUFM, TXN, TXNDC15, TYSND1, UBA1, UBA52, UBC, UBL4A, UBTF, UGP2, UNC45A, UQCRFS1,
USP10, USP15, USP36, USP48, VASN, VHL, VPS37C, WDFY3, WIPF1, XKRX, XPO5, XPO7, XRCC6, XYLT1, YAF2, YWHAB, YWHAE, YWHAG, YWHAZ, ZBTB18, ZBTB40, ZC3H18, ZC3H7B, ZFHX3, ZNF106,
ZNF354B, ZNF541, ZNF586, ZNF703, ZNF740, ZZEF1

Link: http://www.ncbi.nlm.nih.gov/gene/5352
